# autoinflammatory syndrome of childhood

Organism: Homo sapiens
Source: GenCC gene-disease validity submissions

Genes (1):
- PTPN2 (protein tyrosine phosphatase non-receptor type 2): strong (autosomal dominant, PanelApp Australia) PMID:27658548 PMID:32499645

Identifier: MONDO:0957018
